chemoattraction
Homo sapiens, Harmonizome dataset GeneRIF Biological Term Annotations

The directed movement of a motile cell or organism towards a higher concentration of a chemical. (Gene Ontology, GO_0050918)

Set type: biological term
Association: gene-biological term associations from literature-supported statements describing functions of genes
Measurement: association by literature curation

Genes (17):
AHSG, CCL2, CCR5, CXCL1, CXCL10, CXCL11, CXCL12, CXCL16, CXCL8, CXCR4, GLB1, HGF, IL16, IL1B, LGALS1, NGFR, SPARC
